Organism: Rattus norvegicus
Source: Gene Ontology annotations
Aspect: biological process
Evidence codes: IEA electronic annotation; ISO sequence orthology

Genes annotated directly (1):
- Ncoa1 (nuclear receptor coactivator 1): involved in, IEA; ISO

GO term: positive regulation of transcription from RNA polymerase II promoter by galactose
Any process involving galactose that activates or increases the rate of transcription from an RNA polymerase II promoter.
Identifier: GO:0000435
Synonyms: up regulation of transcription from RNA polymerase II promoter by galactose; up-regulation of transcription from RNA polymerase II promoter by galactose; upregulation of transcription from RNA polymerase II promoter by galactose
Parent terms: is a positive regulation of transcription by galactose; is a regulation of transcription from RNA polymerase II promoter by galactose; is a carbon catabolite activation of transcription from RNA polymerase II promoter
